Organism: Gallus gallus
Source: Gene Ontology annotations
Aspect: biological process
Evidence codes: IEA electronic annotation

Genes annotated directly (1):
- FOCAD (focadhesin): involved in, IEA

Further genes annotated to more specific terms (14):
- A0A8V0ZRA9
- BCDIN3D (BCDIN3 domain containing RNA methyltransferase)
- BMP4 (bone morphogenetic protein 4)
- DGCR8 (DGCR8, microprocessor complex subunit)
- DND1 (DND microRNA-mediated repression inhibitor 1)
- ELOB (elongin B)
- FMR1 (Fragile X messenger ribonucleoprotein 1)
- FXR1 (FMR1 autosomal homolog 1)
- LIN28A (lin-28 homolog A)
- MAEL (maelstrom spermatogenic transposon silencer)
- PAPD4 (poly(A) RNA polymerase D4, non-canonical)
- PUM1 (pumilio RNA binding family member 1)
- PUM2 (pumilio RNA binding family member 2)
- STAT3 (signal transducer and activator of transcription 3)

GO term: regulation of post-transcriptional gene silencing
Any process that modulates the frequency, rate or extent of the inactivation of gene expression by a posttranscriptional mechanism.
Identifier: GO:0060147
Synonyms: regulation of posttranscriptional gene silencing
Parent terms: is a regulation of gene expression
Regulates: regulates post-transcriptional gene silencing
Child terms with annotated genes: positive regulation of post-transcriptional gene silencing (7); negative regulation of post-transcriptional gene silencing (7); regulation of post-transcriptional gene silencing by regulatory ncRNA (14)
